Organism: Homo sapiens
Source: Harmonizome dataset DisGeNET Gene-Disease Associations
Set type: disease
Association: gene-disease associations curated from genetic association studies
Measurement: genetic association by data aggregation from genome-wide association and other genetic association studies

Genes (7):
TMPRSS2 INTS2 ERG FGF3 PTGS2 MT-CO2 MYCL

Set: Adenosis
Link: https://www.disgenet.org/browser/0/1/0/C0334050
